# bbs4

Organism: Danio rerio
Source: FishEnrichr library GO Biological Process 2018
Set type: genes annotated to a Gene Ontology biological process

Genes (53):
cacybp ccm2l csrp1a cyp26a1 enpp2 fabp3 fryl gata2a gata2b ghrl gins3 gpr22a has2 heg1 heyl kif20a leo1 mbnl2 mef2aa mespba mespbb mixl1 mmd nfil3 nipbla
nipblb nrp1a odad3 ofd1 pak1 pals1a pkn2 pou4f1 pou4f2 prkci raf1a rdh1 rit1 ruvbl1 ruvbl2 scn5lab sebox setd5 setd7 sphk2 stk24b stk25a stk25b syne1b tnni1b
ttc4 wnt4 wtip
